inter-Golgi cisterna vesicle-mediated transport
Mus musculus, Gene Ontology annotations

The directed movement of substances from one Golgi cisterna to another, mediated by small transport vesicles.

Identifier: GO:0048219
Synonyms: inter-Golgi cisterna transport
Parent terms: is a intra-Golgi vesicle-mediated transport
Aspect: biological process
Evidence codes: IBA biological aspect of ancestor; ISO sequence orthology

Genes annotated directly (2):
- Gosr1 (golgi SNAP receptor complex member 1): involved in, IBA
- Cog5 (component of oligomeric golgi complex 5): acts upstream of or within, ISO
